L-arginine biosynthetic process
Aspergillus nidulans FGSC A4, Gene Ontology annotations

The chemical reactions and pathways resulting in the formation of arginine, 2-amino-5-(carbamimidamido)pentanoic acid.

Identifier: GO:0006526
Synonyms: arginine anabolism; arginine biosynthesis; arginine formation; arginine synthesis
Parent terms: is a arginine metabolic process; is a glutamate family amino acid biosynthetic process
Aspect: biological process
Evidence codes: IBA biological aspect of ancestor; IEA electronic annotation; IMP mutant phenotype

Genes annotated directly (3):
- ornA: involved in, IEA
- amcA (protein amc-1): involved in, IEA
- ANIA_02914 (argininosuccinate lyase ARG4): involved in, IBA; IEA | acts upstream of or within, IMP PMID:14732264

Genes annotated directly: involved in, IBA; IEA (7):
- ANIA_01150 (acetylornithine transaminase)
- ANIA_01883 (argininosuccinate synthase)
- ANIA_05999 (carbamoyl-phosphate synthase (glutamine-hydrolyzing) CPA2)
- arg2 (acetyl-CoA:L-glutamate N-acetyltransferase)
- argB (ornithine carbamoyltransferase argB)
- argEF (bifunctional acetylglutamate kinase/N-acetyl-gamma-glutamyl-phosphate reductase)
- cpa-1
